ritonavir BOSS
Homo sapiens, Enrichr library DSigDB

Set type: genes related to a drug: targets, kinase assay hits, perturbation signatures and literature links
Resource: http://tanlab.ucdenver.edu/DSigDB/DSigDBv1.0/

Genes (42):
- NLRP2 (NLR family pyrin domain containing 2)
- PPARG (peroxisome proliferator activated receptor gamma)
- CCR5 (C-C motif chemokine receptor 5)
- BBS9 (Bardet-Biedl syndrome 9)
- HBB (hemoglobin subunit beta)
- CACNA1H (calcium voltage-gated channel subunit alpha1 H)
- CYP2B6 (cytochrome P450 family 2 subfamily B member 6)
- SLC52A2 (solute carrier family 52 member 2)
- ABCC2 (ATP binding cassette subfamily C member 2)
- CYP2C8 (cytochrome P450 family 2 subfamily C member 8)
- PR@
- SLC17A5 (solute carrier family 17 member 5)
- NFKBIL1 (NFKB inhibitor like 1)
- PPIG (peptidylprolyl isomerase G)
- SRY (sex determining region Y)
- CYGB (cytoglobin)
- INS (insulin)
- GYPE (glycophorin E (MNS blood group))
- CD8A (CD8 subunit alpha)
- CDT1 (chromatin licensing and DNA replication factor 1)
- NR3C1 (nuclear receptor subfamily 3 group C member 1)
- HLP (hyperkeratosis lenticularis perstans)
- PER2 (period circadian regulator 2)
- POLD3 (DNA polymerase delta 3, accessory subunit)
- SLC2A4 (solute carrier family 2 member 4)
- ABCB1 (ATP binding cassette subfamily B member 1)
- PRDX2 (peroxiredoxin 2)
- ABCG2 (ATP binding cassette subfamily G member 2 (JR blood group))
- CD4 (CD4 molecule)
- NPSR1 (neuropeptide S receptor 1)
- KAT2A (lysine acetyltransferase 2A)
- HSD11B1 (hydroxysteroid 11-beta dehydrogenase 1)
- AGRP (agouti related neuropeptide)
- SLCO1A2 (solute carrier organic anion transporter family member 1A2)
- IL6 (interleukin 6)
- CSF2RA (colony stimulating factor 2 receptor subunit alpha)
- KALRN (kalirin RhoGEF kinase)
- CST3 (cystatin C)
- AURKB (aurora kinase B)
- BID (BH3 interacting domain death agonist)
- TDP1 (tyrosyl-DNA phosphodiesterase 1)
- VDR (vitamin D receptor)
